# ITGA1

Organism: Homo sapiens
Source: Harmonizome dataset Pathway Commons Protein-Protein Interactions
Set type: interacting protein
Association: protein-protein associations from low-throughput or high-throughput protein-protein interaction data
Measurement: association by data aggregation

integrin, alpha 1. This gene encodes the alpha 1 subunit of integrin receptors. This protein heterodimerizes with the beta 1 subunit to form a cell-surface receptor for collagen and laminin. The heterodimeric receptor is involved in cell-cell adhesion and may play a role in inflammation and fibrosis. The alpha 1 subunit contains an inserted (I) von Willebrand factor type I domain which is thought to be involved in collagen binding. [provided by RefSeq, Jul 2008] (NCBI Entrez Gene Database, 3672)

Genes (93):
TRPC6, CACNA2D2, TRPM7, ARF6, TRPM8, CATSPERG, ATP2B3, MATN1, HTR3C, TLN1, CATSPERB, PTPN2, CACNB3, TRPV2, TRPC7, CACNB4, TPCN1, MCOLN3, ATP2B4, CACNA1D, RYR2, TRPC3, EGFR, CLIC2, P2RX1,
TGM2, TRPM6, RYR1, NRF1, HTR3A, LAMA1, TRPV5, CNGB1, COL8A1, CATSPER3, TRPA1, ORAI1, TRPM2, TRDN, TRPV1, ATP2B2, GRIA2, FYN, ITPR2, EGF, GRIA1, CNGA1, ITPR3, TRPM1, TRPM3,
CACNA1B, COL13A1, TPCN2, TRPC5, HTR3D, CACNB1, RYR3, ITGB1, SHARPIN, KDR, CATSPERD, TRPC4AP, CACNA1A, CACNG4, HTR3B, TRPC4, MCOLN2, CACNA1C, ITPR1, FKBP1B, STIM1, CACNG2, GRIA4, TRPV3, ATP2B1,
CACNB2, VEGFA, TRPV4, FABP3, CACNA2D3, GRIA3, CATSPER4, CATSPER2, CACNA1E, AUP1, TRPV6, CATSPER1, BIN1, TRPC1, ASGR1, SRI, COL6A3, MCOLN1

Link: http://www.ncbi.nlm.nih.gov/gene/3672
